Relations of Homo sapiens SYT16 in MSigDB transcription factor motif sets, through Pathway Commons

SYT16 has its expression controlled by AR; CEBPA; CEBPG; FOXO1; GATA1; HAND1; POU1F1; REPIN1; RFX1; ZEB1.